PMC7857731-elife-63093-supp5.xlsx-ECMdegs-pB-MITF-FLAGvs pB-FLAG-Unnamed 44 MITF
Homo sapiens, Enrichr library Rummagene transcription factors

Study: PMC7857731
Set type: gene sets mined from supplementary tables of open-access papers
Resource: https://rummagene.com/

Genes (94):
NECTIN2, TNC, ITGB5, MMP8, CHST11, PCDH7, AMIGO2, FOXC1, TENM3, EGFLAM, CHST3, FSCN1, FLRT2, LAMB1, SH3PXD2A, SCARF2, CHSY1, MELTF, FAT1, TGFBI, PTPN23, ITGAV, SPARC, COL9A1, XYLT1,
PDGFRA, CEMIP, COL9A3, RECK, CDH2, HAPLN1, ADAM12, SMAD3, ITGA9, DAG1, MYO1E, MMP16, COL8A1, HTRA1, KIFAP3, COL16A1, THSD4, B4GALT6, FLRT3, LAMC1, CHSY3, ITGB6, FAT3, CELSR2, NLGN1,
DDR2, NID1, DAB1, ST3GAL4, LAMA3, VCAN, COL19A1, ADAMTS3, COL11A2, FBLN1, ITGA6, CD44, COL2A1, TENM4, ADAMTS20, ACVR1, HSPG2, PXYLP1, ITGB3, CSGALNACT1, LAMC3, CADM1, CDH13, CLASP2, CSPG4,
GLCE, TIMP2, NFKB1, CX3CL1, HAS3, COL12A1, FN1, CLSTN1, MFAP2, GCNT2, LAMA4, SDC1, FAP, ANGPT1, SDK2, ACAN, MPZ, ITGB8, CLASP1
